# Increased circulating guanosine concentration

Organism: Homo sapiens
Source: Human Phenotype Ontology gene annotations

Increased concentration of guanosine in the blood circulation.

Genes with this phenotype in their diseases (1):
- PNP (purine nucleoside phosphorylase): purine nucleoside phosphorylase deficiency (OMIM:613179)

Identifier: HP:0033340
Parent terms: is a Elevated circulating purine concentration
